Organism: Rattus norvegicus
Source: Gene Ontology annotations
Aspect: biological process
Evidence codes: IEA electronic annotation; ISO sequence orthology; ISS sequence or structural similarity

Genes annotated directly (6):
- Akr1b1 (aldo-keto reductase family 1 member B1): acts upstream of or within, ISO
- Calb1 (calbindin 1): involved in, IEA; ISO
- Dlg5 (discs large MAGUK scaffold protein 5): acts upstream of or within, ISO
- Pax8 (paired box 8): involved in, ISS; IEA; ISO
- Pkd1 (polycystin 1, transient receptor potential channel interacting): involved in, IEA; ISO
- Wnt7b (Wnt family member 7B): acts upstream of or within, ISO

Genes annotated directly: involved in, ISO (4):
- Aqp2 (aquaporin 2)
- Pax2 (paired box 2)
- Ptch1 (patched 1)
- Shh (sonic hedgehog signaling molecule)

GO term: metanephric collecting duct development
The process whose specific outcome is the progression of a collecting duct in the metanephros over time, from its formation to the mature structure. The collecting duct responds to vasopressin and aldosterone to regulate water, electrolyte and acid-base balance. The collecting duct is the final common path through which urine flows before entering the ureter and then emptying into the bladder.
Identifier: GO:0072205
Parent terms: is a collecting duct development; part of metanephros development
